Organism: Homo sapiens
Source: Harmonizome dataset GeneRIF Biological Term Annotations
Set type: biological term
Association: gene-biological term associations from literature-supported statements describing functions of genes
Measurement: association by literature curation

Genes (161):
A2M, ADAM17, AHR, AKT1, AKT3, ANXA6, ARTN, AURKA, AURKB, BCAR4, CADM1, CASP3, CAV1, CCN2, CCN6, CCND1, CD44, CD9, CDK2, CDKL3, CDKN1A, CDKN2A, CDX2, CEACAM1, CIP2A,
CKS1BP7, CKS2, COL18A1, COX15, CRK, CSNK2B, CTNNB1, CXCL8, DNMT3L, EGFR, EPCAM, EPHA2, ERBB2, ETS1, ETV1, EZH2, EZR, FGFR1, FGFR3, FLT4, FOSL1, FOXM1, GAB2, GJB5, GNA15,
GPR55, GRB7, GRP, HAS2, HDAC1, HDGF, HGS, HIF1A, HMGA1, HMGN2, HNF1A, HOXA1, HRAS, IGF1, IGF1R, IGF2, IGFBP1, IGFBP3, IGFBP7, IL33R, ILK, INTS6, JAK2, KIDINS220, KIF5B,
KLF5, KRAS, LAMA5, LRP1, MAP3K5, MAPK1, MAPK3, MAPK8, MCAM, MDK, MET, MIR106B, MIR182, MIR193A, MIR205, MIR25, MIR26A1, MIR675, MIR93, MMP10, MMP3, MMP9, MSMB, MTA1, MTOR,
MYO5A, NCOA4, NDRG1, NEWENTRY, NOTCH1, NRP2, PAK4, PECAM1, PFKFB3, PGRMC1, PLAAT4, PLD1, PLD2, PPP1R26, PRKCI, PRKD1, PRLR, PTEN, PTGER4, PTHLH, PTK2, PTK2B, PTPRZ1, RAD9A, RALA,
RASSF8, RET, RICTOR, ROCK1, ROCK2, RPGRIP1L, SCRIB, SIRPA, SLFN5, SNAI1, SORBS2, SPP1, STAT3, STAT5A, STK26, STMN2, STRN4, STUB1, SUDS3, TCF7L2, TERT, TFF1, TLCD3A, TMSB10, TNFSF10,
TOP2A, TP53, TP73, TRIO, TXN, UBR4, USP17L9P, VTI1A, WNT2, ZDHHC17, ZFP57

Gene set: anchorageindependent
